Organism: Homo sapiens
Source: GTRD 20.06 (part 5 of 8)
Method: at least one ChIP-seq meta-cluster of the factor in the promoter, -1000 to +100 bp from the transcription start site

Bound genes, continued:
LAMTOR4, RPL13P5, MCMDC2, CUL9, HEXA-AS1, LIAT1, ENSG00000279665, ZNF428, RNF2, HPS1, VRK1, NSMAF, NUCB1, CXorf58, SDC3, CDH6, AC005972.1, NOP2, SHISAL1, LYN, MT-TQ, NOS1AP, FAM162A, MME, TRIM51JP,
CENPM, DDIAS, MIA2-AS1, PGP, AL050338.1, MIR4428, FAM169BP, NPTXR, RNY1P11, ARMC6, TOPORS, SDHAP2, ADD3-AS1, ENSG00000274225, PRORSD1P, AFF2, EEF1A2, EBNA1BP2, TMEM59, SDHA, RPS8P5, CEP78, RNU6-937P, ARHGAP11A, TSPYL4,
LOC101929297, PDE4DIP, ZNF276, SCAND3, ENSG00000260000, LINC01016, IPPK, ABRAXAS2, SNUPN, ARFGEF1, ING4, MRO, PCGF3, DNAJB13, VRK2, PLIN3, CHD5, ENSG00000281656, SYN1, LINC02288, FLJ16779, ENSG00000238164, ENSG00000253434, ENSG00000224093, PIK3R2,
RD3L, IMP3, SLC39A13-AS1, AC008080.3, OIP5, PRDM5, RCAN2, ENSG00000273340, ENSG00000228044, LIAS, XKR4-AS1, HM13-IT1, ENSG00000175170, PRAP1, SSRP1, CPA2, RHOU, CREBL2, RTBDN-AS1, GORASP1, ZNF189, ATAT1, ENSG00000186184, RPL5, KMO,
KLHL24, LINC02868, DYNC1LI2, AP003119.3, FAM135B, AC021549.1, NUP37, AC008121.2, RASA2, AC009262.1, LDAH, ZNF594, ENSG00000244668, CDCA3, SLC27A4, ENSG00000277922, IGLV3-21, MIATNB, PSEN2, ENSG00000223716, SLC5A4-AS1, AC060765.1, RNA5SP182, TIGD3, BTC,
ENSG00000277320, CES5A, DYNC2I2, RIIAD1, ENGASE, AC015712.1, RNU5E-6P, TREX2, ENSG00000252850, GATA6-AS1, RAMP1, ENSG00000229979, LIPA, PRPH, ABCB1, RPS10P13, LOC124900217, LOC613206, ENSG00000280987, DLX2-DT, NPAS1, ENSG00000279852, RPL7AP80, MAT2B, PCNP,
ARL6IP4, ENSG00000233183, RPL9P12, ENSG00000253552, MAP2K3, TTK, KXD1, C16orf95, ENSG00000276685, ASRGL1, ARL17B, ENSG00000262445, ELMOD1, F11, NANS, UNC45A, IKZF1, NCSTN, ZNF608, KRTAP2-1, BCS1L, MAPK10, ENSG00000234036, AL162591.2, CIMIP6,
RILP, C17orf75, EFHD2, MICU1, AFDN, ENSG00000223478, GTPBP2, CNNM4, MTCO2P12, ADAMTS3, RNF186, TRIM31, ENSG00000278650, ENSG00000265907, AP003306.2, TMEM272, ZNF578, WRAP53, LINC00339, H2BC13, IGLV7-43, POLR2K, LOC124900469, RWDD2A, SPAG6,
AC091180.5, SYT6, ATG7, ENSG00000112541, ENSG00000172974, ENSG00000259821, LOC100419679, ZDHHC8BP, ZNF511-PRAP1, PPT1, ARHGAP12, TAPBP, ENSG00000261190, INTS7, GLT8D2, KMT2C, ENSG00000241907, ENSG00000250222, CYB5R4, SECISBP2, PRRC2A, LINC02684, SNORD62B, SMU1, NEURL4,
ENSG00000230866, CRACR2B, DYNC1I2, HCG27, ENSG00000236318, RN7SL1, SNORD71, C18orf54, ELMO2, BRD3, CBFA2T2, TSG101, WWC2-AS2, AKIRIN2, CNP, ENSG00000269139, THAP1, ZFP41, AC091965.1, MTHFS, SNORA12, ENSG00000223899, LGALS8-AS1, Z97198.1, SMG6,
ENSG00000234076, HSPA4L, CABP7, CELSR1, LINC01852, AC006504.1, IFT70A, IFTAP, MARCHF3, MIR3621, PHACTR2, RN7SKP37, SVIP, ENSG00000253666, MAOB, ELL2P3, SQLE, RNF213-AS1, TM2D3, CLU, LRWD1, LOC124903670, AL691515.2, MIR181B1, PBLD,
ENSG00000273179, ARPC3, ECHDC3, ADCY10, ENTR1, MAP6D1, ENSG00000260430, TMEM219, ARSF, FLACC1, POU2F2, CSRNP3, ENSG00000271810, MIR3123, SRBD1, PPP1R12B, DIAPH1, AL669970.2, TMPRSS9, CISD2, RN7SKP222, LINC01266, DNAAF19, ENSG00000224361, ZNF180,
LDLR, SESTD1, MX1, METTL25, LIPH, ENSG00000260572, NEU3, ENSG00000260101, MMUT, ZNF852, KDM3B, KCTD21, GSN, MAP2, FRG1-DT, DMBT1, TNFAIP1, SRRM2, AL353593.1, GRIN1, ZIC1, MYDGF, NSMCE4A, STRA8, SPG11,
BTG3-AS1, AC012511.1, ENSG00000223509, ELOF1, DNAH11, MAB21L4, LINC01376, PKDCC, RNU6-1039P, ZNF880, SFI1, RPL34, EFCAB10, AP005329.2, SNCG, GREB1L-DT, SNX29, ZNF620, EIF4EBP1, ABCC6P2, FBXL12, HMMR, SPMIP8, ENSG00000258691, TLX1,
AC073257.1, MIR584, PPP1R3E, POLR3H, BABAM1, ENSG00000255666, EIF4B, ENSG00000235371, AL122017.1, ENSG00000259059, PLCD3, HS1BP3-IT1, ENSG00000279268, MIDEAS-AS1, FANK1, TP53I13, RGS1, SLITRK4, LINC01124, PERP, LRRC1, LINC02205, ZNF804A, RNF43, CDH3,
OLFML2A, SERINC1, WDCP, FBN1, MIR4322, ENSG00000256969, HOXC13, STYXL1, FITM2, ZBTB40, ERCC6L, RIT1, PTH2R, MIR3189, SLC25A44, EPB41L4A, DHX57, KIF17, AC007950.2, PHYKPL, ERI1, FLAD1, AC133550.3, MIR3143, WDR24,
VGLL3, ENSG00000235494, CCNB1IP1, FAT4, MARK3, CYP7A1, UMOD, HACL2, IFI16, KDM6A, LINC02537, CRIPTO, ENSG00000257052, PRSS12, CCDC27, AC010271.2, SNX17, GTF2F2, IGFL2-AS1, GNAO1-DT, PNCK, MTX3, RN7SL738P, ENSG00000260148, HMBS,
AL137798.2, TXNRD2, ZC3H12D, ENSG00000203441, UBQLN1, FXYD3, AL035701.1, RXRB, CASP7, TCP11L2, TTC1, SLC25A21, ENSG00000271853, AP005357.1, ZNF773, BDNF-AS, CSNK2A1, ENSG00000228132, OR10AK1P, HTATSF1, PSME1, ENSG00000235084, ENSG00000233008, ENSG00000197670, LYG2,
DPP9, DOK1, CDC37L1-DT, NDUFB6, SNX33, BMPR2, AC135371.1, IGLV6-57, DEK, LINC02241, ARHGAP26, FASTKD3, INKA2-AS1, MAN1B1-DT, PAF1, NRL, CHRM5, ENSG00000229473, LAMP1, FAM241B, FOXN4, CEP15, MIR4734, LINC02846, ZNF780B,
RPL10A, NUBPL, LRRFIP2, ENSG00000226954, CLDN7, NOLC1, KLHL30, ABCG2, SEC31A, ENSG00000224981, ENSG00000251675, NXPH4, CCDC106, IDH3A, ENSG00000258881, SH3GLB2, EXTL1, FAM204A, ITGB3, AL021578.1, FSIP1, ANKRD20A8P, MIDEAS, NKD2, RORA,
CAMTA1, ENSG00000272525, LOC102723305, PNMA8A, SEC23A-AS1, LONRF1, AC022140.1, KCNMB4, SKAP2, AC032019.2, BTK, AC137630.3, H2AC14, RDH10-AS1, H3P30, BIRC7, ZNF385C, ENSG00000233483, ASB13, ENSG00000225511, CFHR4, PLA2G4C, ENSG00000232114, SVOPL, ENSG00000281420,
MBD6, AP000781.1, KLHL18, POU6F2, PRSS30P, C9orf153, ENSG00000258777, ENSG00000229970, CNTN4, LIME1, PRRG4, ENSG00000229204, IL12A-AS1, ENSG00000233133, AADACP1, DHRS7B, MIR3689D2, PSTK, ENSG00000246323, APOBEC3G, CD19, AGBL5, ENSG00000270308, ZSCAN20, UTRN,
UNC13A, AC022113.1, KCTD5, MTMR4, MIS12, ZNF790, ENSG00000280160, AC091962.1, LOX, IFNAR1, AL121761.1, CACNA1G, DNAJB4, LINC02716, IGFL4, GARS1, STRA6, RN7SKP152, LAMA4, RP9P, NRM, ENSG00000264772, IPO9, TBXA2R, PIGQ,
GSK3B-DT, AC137936.1, CDH16, AL356859.1, NPR3, LOC100421093, TLK1, MYBL1, CEP162, WDR20, MT-TI, MIR760, RPS6P8, ENSG00000274605, EPS8L3, AC022784.6, CC2D2B, PCNX1, CDKL4, LOC124905134, HNRNPA1, AC243829.1, BLMH, FOXN3-AS1, ENSG00000254924,
ENSG00000256372, GLS, MRPS14, ENSG00000228506, AC015912.3, COMMD5, ENSG00000246263, MTOR, TALDO1, AC007655.1, PSD3, SLAIN1, SLC28A3-AS1, LINC01664, DAGLA, LYPD1, ENSG00000257379, AP005137.2, TBC1D10C, NMBR, RNU6-1060P, LOC730098, UNKL-AS1, PSD2, ANKRD13A,
SLC30A9, MIR4439, BTBD3, LINC01960, ENSG00000259132, TRMT10B, SORCS2, ENSG00000267036, GRIN2C, SCAMP4, ZNF518B, MDGA1, BECN2, PLEKHB1, EPB41L2, DPPA4, MYH14, ENSG00000261431, ENSG00000227864, KATNB1, DUSP6, ANKRD36C, CRYBB2P1, ENSG00000253981, PNKD,
ENSG00000181741, LOC112268270, CORO1A, MCOLN1, CYYR1-AS1, ENSG00000271284, P4HA2, SAT1-DT, FZD9, ENSG00000259615, MIR6892, ENSG00000281039, OXA1L-DT, AC023389.1, SLC24A4, KIFAP3, PCMT1, NUP50-DT, PARP9, FILIP1, AL160262.1, MMP7, TAFA5, DOCK11, TOB1,
CCDC159, PKP4, ZNF140, C1orf198, ENSG00000257818, AC026316.2, KIAA0825, RPS23, ARHGDIB, ZNHIT6, NXPE3, AC007637.1, ZFP92, LRG1, SLC40A1, ZNF500, ENSG00000257119, SSU72, DDC-AS1, ENSG00000275688, CCDC22, COL9A3, AC004706.1, PSMB7, POGK,
HACD1, RPL22P2, RASD2, GSS, DENND1C, ENSG00000240458, MGAT4A, ENSG00000270405, SVIL-AS1, NPIPB2, ENSG00000248926, PRDM6-AS1, ENSG00000176222, THBS3, SLC20A1, AC124045.1, ENSG00000240050, BCL2L2, SRP9, ENSG00000262587, ENSG00000249956, EVA1A-AS, MED19, SNHG33, CDNF,
DDX50, BAMBI, MIR193BHG, FZD5, HYOU1, KLC1, MIR378D2HG, ENSG00000258186, PUF60, KIF1C, EML6, AC018653.1, BAIAP2L2, EZR, AC010997.5, LMF1, ENSG00000199730, RAB37, ZSWIM1, ENSG00000254596, ENSG00000255283, CA5B, CTNNB1, LEMD2, ENSG00000251396,
ZC3HAV1, SHB, AC097065.2, B4GALT3, BICDL1, ENSG00000280183, ASL, ENSG00000235354, LOC392145, SMG8, SLCO2B1, FAM157D, CHST13, LINC02963, ENSG00000263809, TOMM34, CDT1, IL10RB, ENSG00000236869, HS6ST3, ALS2CL, TRAF3IP2-AS1, ENSG00000229539, LRRC8C, SMPD4P1,
PIR, INTS9, TM4SF1-AS1, ENSG00000274491, HEBP2, CARD8-AS1, HERC2P2, TIMM22, AC027451.1, GMCL2, KLLN, TUBB4A, QPRT, IDNK, PRPF8, TUBB2BP1, AC245014.3, DMGDH, RSKR, SLC17A5, AC004771.3, LINC01251, CD164L2, AMOT, TSTD3,
RNU2-12P, GCNT1, AL137060.3, C17orf100, AC027277.2, DPH3, FGF18, TRAPPC11, AC013565.3, ENSG00000256982, FOXP4, ZNF628, SNORA24B, AL355310.1, PCSK6, BCL10, DUSP16, ENSG00000216331, ENSG00000269019, BBS1, ROCK2, MAPKAPK3, MIR4422HG, ENSG00000204652, PDRG1,
MIR4664, DECR1, ENSG00000218173, PANK1-AS1, MRPL46, BLOC1S3, MMP16, ENSG00000247699, PDE8A, ENSG00000267518, PUM1, SUB1, ENSG00000249773, LINC02068, SAMHD1, ENSG00000281641, CHCHD3, RNF225, AC002470.1, ENSG00000267144, GYG1, SLC35E2B, TTPAL, MIR3165, TFPI,
LOC101928893, RPL26P20, RIPK1, CAMP, FOXL1, CALR3, ARPC1B, C10orf95-AS1, MARCHF1, RNF111, MST1R, ENSG00000246250, YWHAE, NARS2, CARD8, LNPK, ARF3, ADH1A, ENSG00000176654, C12orf76, RNU6-1010P, RPS18, APOA2, NAPG, CPA4,
ENSG00000270149, SEMA4C, C1orf50, ENSG00000283142, ZMYND19, SNORA63B, MBTPS2, ENSG00000237138, ANKRD33BP1, NBAS, TMEM263, SPINT1-AS1, Vault-3, ZNF529, ENSG00000233747, TASP1, ENSG00000235013, TPST2, CFAP99, ZNF419, MIRLET7I, NKAP, LOC105372703, MAGI2, PCSK7,
TLE2, ENSG00000237499, ENSG00000245694, LOC124902477, AC007663.3, TP73, AL355834.1, CRTC1, PRKRIP1, TPRG1LP1, AC127496.3, SLC6A12, ABHD10, ENSG00000254842, TEN1, CACNA1A, GATC, UAP1, PPFIA3, ENSG00000184220, OLMALINC, ENSG00000271495, RETREG3, GFOD3P, SLC44A4,
TMEM209, POPDC1-AS1, ACAP3, ENSG00000272657, SACK1B, AL592494.2, AC069185.1, VAMP4, AC022447.5, GNAI2, WASH2P, SFTA1P, ZBTB41, UBE2Q2P11, AC003043.1, NKIRAS2, RPL21P26, SFSWAP, CACNB2, EMC10, PCGEM1, KRTAP3-3, SERINC4, RNU6-1327P, TEX264,
AP1S1, ENSG00000274985, AC008147.1, AL353708.1, MRPS31P1, LOC127814295, ZNF321P, ACSM1, ZNF528, CRYBA2, NIPA1, CDK15, UBL7-DT, ENSG00000266929, BLVRA, ENSG00000228791, EYS, ENSG00000259315, ANKIB1, INSYN2A, ENSG00000177738, GRK3-AS1, DLST, TOP3A, ENSG00000203804,
LCA5, EPN3, IQCN, SLC31A2, ENSG00000279806, SLC22A25, HLA-DMA, MRPL44, SNAPC2, ENSG00000233806, RN7SL570P, RBM12, ATXN2-AS, ENSG00000230681, ANKRD11-AS2, DRD2, UBA3, FOXN3, ADCK2, GOLGA7B, SNX5, ENSG00000234535, CERT1, ZNF37BP, AL355112.1,
LOC105373974, CACFD1, TMOD3, PPL, AC020978.5, MED15P9, CNEP1R1, PARP4, COQ5, ABCA2, LINGO1-AS1, NAGPA, LINC02882, PRR11, PTGES2-DT, ZBTB37, TOR1B, URB2, TPCN1, FP565171.1, CNR1, ENSG00000246596, MED18, NPC1, AL451049.1,
FRAT1, TUBE1, MIR4767, ITGA11, BOP1, YBX2, GGN, GNAL, MIR4505, PRDM10, ENSG00000267110, H2AC4, ENSG00000260782, UBE2O, PRORP, NOL10, RPL7AP56, VGF, MIR3121, SUSD5, PTMA, BDNF, TFIP11, DZANK1, ENSG00000248878,
NAGLU, WDR38, ENSG00000258465, GPC2, ENSG00000273270, ENSG00000259424, PCNX4, SMG7, AFF1, NDUFA9, ENSG00000256633, BRWD3, KLRG1, AL096814.1, LRP4-AS1, HDAC6, B4GAT1-DT, NUDT5, ENSG00000272410, RNU4ATAC, ZNF451, TASOR2, HYI-AS1, CPEB1-AS1, VPS28,
DDAH2, MYO1B-AS1, ENSG00000225078, AL359921.1, AC023300.1, S100A9, ZNF746, ASGR2, AP000350.5, ATAD3B, ENSG00000213060, RPS20P23, SMIM1, DCSTAMP, KCNIP1, ZNF581, ENSG00000268858, GAS2, FAH, LINC02763, FGF22, CDKN2B, ABCD1, NDUFB5, RNU1-54P,
DHRS12, USP31, XRCC1, GBX2-AS1, ENSG00000225871, RNU2-42P, AL138831.1, APOLD1, IFITM3, ENSG00000244619, RPL23AP28, AL160290.1, TIPARP, MECP2, ARHGAP45, RABGAP1, CENPT, IGF2BP3, SLC6A17, AC012409.4, SNORD50B, AC068025.1, TSC22D2, ZBTB35, ENSG00000228998,
ALKBH3, CDCA8, SNRPD2, SFTPD, IGFBP7, RNU4-2, AC015911.2, ELK1, RNMT, PPARD, DISP3, INHBE, MIR6090, ATOH7, MFSD8, SERPINA5, BTN2A1, SUFU, SKIDA1, SAP25, TUSC2, PDCD6IP-DT, MRPS11, BDP1, MIR4512,
SBF2-AS1, ENSG00000259738, ENSG00000256407, MAP6, ANK3, ESCO1, RPS2P37, USP10, WDR74, GPC6, PBX3, AVPR1A, CPSF4, CCDC134, SAP30, TYMS, PTPRN2, ENSG00000258655, PARD6G, AP002433.1, RO60, ATP5MJ, RPL7AP12, DHCR7, C2CD4A,
ROR1, AL138895.1, SEMA6A-AS1, ENSG00000260927, FUOM, BANF2, ABLIM2, ITLN1, ENSG00000272645, QPCTL, CRIP2, ENSG00000204121, ENTPD7, ENSG00000256825, ENSG00000196096, PHOSPHO2, CFAP97, TMEM40, MIR4766, PRSS8, LINC02168, RNA5SP249, RRP12, FAM135A-AS1, PDHA1P1,
UNKL, MEGF6, GAREM1, ENSG00000249650, UCHL5, CCDC42, NEDD8-MDP1, TMPRSS6, HAUS5, AC090630.1, MECR, ZDHHC9, DSCR9, SLC12A2, ANAPC16, SLC20A2, AL132801.1, CCNK, SNORA73A, DGKQ, UBL4A, ENSG00000278400, LHFPL4, TM6SF1, AGXT,
RPAP1, APOA1, FRAT2, SDCBP2, EIF3J-DT, ENSG00000214347, ATXN7L1, ENSG00000237864, LINC02518, ARHGEF10L, LOC124903037, CYP2AB1P, TBCB, RASGRP1, ENSG00000272772, AC116025.2, AC023302.1, AC104187.1, RNA5SP411, VWA8, CKAP2, SPPL2B, CTSD, LSR, RNA5SP204,
ANKRD55, TRIM28, AP001063.1, RGL1, ENSG00000272827, DOCK6, BAIAP2, C14orf93, AL360182.2, GALNT10, TRIM45, ENSG00000269646, ZACN, ENSG00000224916, ZSCAN16-AS1, ENSG00000272145, DARS1-AS1, KCNQ4, INPP5D, NQO2, AC245884.1, PDGFRB, NDUFAF1, CFLAR-AS1, CYRIB,
NR4A2, ENSG00000261804, ENSG00000248101, AC005921.2, NGFR, RNU6-313P, SHFL, GDF15, LGALS2, RYR2, FRMD6-AS1, SH3GL3, ENSG00000206828, DIO2, H2BC21, SMIM12, SARDH, CASC18, ENSG00000268163, PIP5K1B, CYBRD1, C1orf174, OIP5-AS1, AC016773.1, HDAC4,
CUL7, YLPM1, PAQR5-DT, HAND2-AS1, ZNF354B, ENSG00000232334, ROS1, LINC03015, ENSG00000269921, DYNC1LI2-DT, UBR4, TMEM200A, ENSG00000249085, DSEL-AS1, ENSG00000243243, FBLN7, TIGIT, LINC02614, AC025178.1, ENSG00000261485, RIOX2, RPUSD1, SARS1, DNAJC3-DT, DCLRE1A,
LINC01108, PURA, MLLT11, DOCK7, AC011445.1, TYRP1, LINC02387, OSGEP, GAST, ATF7-NPFF, PDGFB, ACCS, CACNA2D2, NUDT1, LOC107985532, KIF23, CCL3L3, ENSG00000260519, MIR3681HG, SHC1, MRPL24, KISS1R, SORBS2, F13B, ENSG00000254635,
ZMYM2, ASPSCR1, RNY3P16, ENSG00000279799, NCAPG, ZNF30, DNAJB2, ENSG00000251357, USP15, ENSG00000276386, MAPK14, LARP7, DCDC2B, TSPAN3, DDX52, LINC01117, LARP4, SMARCA1, HSP90AA1, FEM1B, SNORD15A, FSAF1, ZNF512, DDA1, NUDT15,
MSN, ZNF441, MSRB3, ENSG00000273259, ADH5P3, LINC00926, MICA, SUCLA2, ENSG00000114374, BCAM, ZNHIT3, KIAA1958, CDH1, GABBR2, CDV3, LINC02863, SLC25A17, KIF18A, PPP1R21, SCAF1, AC116021.1, TRBV7-9, CLSTN1, LDHAL6B, SERINC5,
LINC03011, ENSG00000254706, KBTBD12, MAP3K15, AL512625.2, ENSG00000273806, CRYBG2, GPRC5B, HCN4, USP6NL-AS1, MIR4488, MAP1S, ADGRD1, ENSG00000213297, GIPC2, FRG1BP, CILK1, UGCG, MYBL2, DENND2B, RCC1L, CSTF2, SV2B, ST3GAL2, DUSP1,
ATG3, ARID3C, ENSG00000273272, SF3B1, ARHGAP44, PXMP2, XPO5, AC015849.2, TMEM150B, ATP6V1G2, TMSB10, SAP30L, LRSAM1, ZNF195, YJEFN3, IL40, ENSG00000279988, CLEC3B, CLCC1, AL355803.1, AC012615.5, SLC35B1, RPL6P31, GPR162, ENSG00000231294,
RNVU1-3, C5AR2, MED16, ENSG00000271332, SAR1B, TPM3, MTERF4, CHORDC1, ENSG00000214900, SPATA4, RTKN, MTND6P21, ENSG00000279348, ENSG00000249776, HSCB, AC093152.1, IRX2, LINC01287, CYP27B1, PFDN4, AL033528.2, NAA35, GPC1, WDR1, AL122125.1,
TENT5B, POLR2M, ENSG00000266036, TMEM106B, C11orf91, PTPRR, IPO8, TCF25, ENSG00000259363, ZNF784, CABP4, FOXQ1, GSDMA, MZT2B, NRCAM, METTL17, AC013549.3, BHLHE40, PCDHB13, AC004691.1, SLC1A2, RPL9P14, CUEDC1, MFSD2A, AC099508.1,
AC026470.2, AC073626.1, ST7L, YPEL5, EAF1, AC026202.3, LAMB2, ENSG00000276828, LSM14B, HOXB-AS4, MTNAP1, GMNN, MIR5695, PRSS16, LINC03033, ENSG00000257497, INA, BTG2-DT, SMC1B, AC104534.1, ENSG00000257680, GOLGB1, ENSG00000267140, RASAL2-AS1, ENSG00000260584,
AC106795.3, CHST15, ZNF169, SPAG9, PITPNM2-AS1, DUSP12, LIF, GLUD2, ATMINP1, HERC4, KRT6A, AL031587.4, EFNA1, EBLN3P, KLHL42, MBLAC2, TNXB, RARRES1, RNU6-1169P, UMPS, AP1M1, CRYGC, GIN1, TBC1D17, CNOT10,
AIPL1, ENSG00000216378, EIF3EP3, ZNF207, CTNS, LACC1, MIR3972, RNU6-1035P, ENSG00000257155, GPI, KRT40, ORMDL1, FIMP1, RAPGEFL1, PPP1R42, ARHGEF4-AS1, B3GNT5, CFI, SOWAHC, ENSG00000220030, NYAP2, FOXP4-AS1, TRIM52, NDRG3, GIGYF2,
AC093732.1, PTPRA, ENSG00000248278, ELFN1-AS1, AC012360.2, AL133346.1, ENSG00000280778, KIF2A, ARMCX5, SNRPC, STX12, AEN, AP4E1, LINC03065, RN7SKP54, ATG4D, COPA, ENSG00000229112, ENSG00000277142, AKR1A1, COX7A2L, ENSG00000238018, ABHD6, ENSG00000230185, LPAR2,
ONECUT2, APOF, RADIL, DET1, SIAH2, SLC9A5, KRTAP10-6, RSL1D1, ENSG00000283010, ENSG00000279183, ENSG00000228055, CYB5R1, MDC1, CHD1L, EFCAB14, AC104260.1, TLR1, RPS11, FKRP, AC078828.1, ENSG00000279013, AP3B1, ENSG00000273062, LINC01451, RPA2,
ENSG00000270177, LAMTOR1, PPIL2, PI16, COMMD6, TYW5, CYFIP2, IQCF3, ENSG00000270673, LTB4R2, AUTS2, MMP14, LOC124900553, AL590705.1, NTMT1, AC105275.2, POMGNT2, ARHGAP31, ENSG00000260233, AMACR, DTX3L, MIR302D, RNU6-951P, HAUS5-DT, CEBPD,
AL606534.1, ZNF444, ADCY2, ROR1-AS1, NEK2-DT, WDR54, ENSG00000258507, RAB39B, ALDOC, MIR1293, CIAO3, SRSF11, AL161640.1, SNRPB2, HAUS4, PLEKHM2, CXCL17, MLLT10, SLC12A6, UPF2, ZNF561, DPH5-DT, ENSG00000263604, ISG20, AC003991.1,
NDC1, VSIR, ENSG00000267618, CLEC16A, DOK6, LDOC1, TPRXL, IL4I1, SSC4D, SYT8, NUP50, DGCR2, RC3H1, AL035078.3, VOPP1, FEN1, TMEM185A, RPS2P46, POLR1F, AL121985.1, NLRC5, GSTM4, RN7SL69P, ENSG00000260914, RNU6-648P,
TRIM3, SHISA4, AP005203.1, ODAD3, LENG8, ENSG00000254915, LINC01482, RNU12, MAP3K4, ENSG00000235052, RPL18AP16, VTA1, SNORA78, ENSG00000260848, GLS2, CDK1, TPT1, ENSG00000258645, EXOC1, AC132217.1, MAD1L1, TBCCD1, SPICE1, AC025165.4, FBXO22,
CKLF, PTGES3L-AARSD1, LINC01849, CHD4, CAND1, ENSG00000230731, ENSG00000257137, LOXL1-AS1, PPP2R3A, ENSG00000272081, PACSIN2, ENSG00000243491, BCO2, PRRT3, ASPHD2, RNF4, ENSG00000261453, SPINK13, POU4F1, ST18, TLX2, PLXNB3, RPLP0P10, MAJIN, IL11,
VLDLR, RN7SL107P, CXXC1, DGAT1, AC010768.2, SLU7, SLAIN2, CDC34, IFNL1, PSPH, TRAK1, TUT1, RC3H2, ANXA7, MASP2, DCHS2, AKNA, PGR, ERGIC3, SLC25A6, AC002064.2, PTPRC-AS1, CBX3P2, SLC22A17, N4BP3,
ENSG00000236156, DIAPH2, ENSG00000244879, GPR171, LOC124903387, ASAH1, IGLL3P, ENSG00000253186, ASB16-AS1, CD151, CAD, AL355472.2, COL19A1, AL035420.3, LPCAT4, AC138512.1, SNORA80D, DENND3, HCCS-DT, ETF1, DPYD, MYL3, DLGAP4, CRELD1, PRKCB,
CMTR2, TMEM164, TECR, C5orf34, TUBA4A, NFKB2, PDZD8, AL121944.1, BBS5, TBC1D30, MEGF8, CNOT4, SUMO3, CRPP1, ISCA2, SEC14L2, UXS1, AC100778.1, AC009464.1, AGTR1, RN7SL382P, NDP-AS1, FNTA, DLX5, GLP2R,
TRAM1, CHCHD1, STEAP2, WDR83OS, MCM5, FMO5, NDUFB10P2, LINC03052, LOC124900426, ENSG00000248993, KBTBD11-OT1, SSR1P2, CASP4, TPRG1L, YBX3, H2AC25, LINC02583, SEPTIN7-DT, GOLGA5, ZNF239, GPD1L, HILPDA, ENSG00000275634, PSD3-AS1, GTF3A,
SNAPC1, ENSG00000260874, COX6B2, SLC38A2-AS1, LOC100506235, LINC01730, MIR3929, FGF1, ZDHHC14, SLC6A15, AP4M1, GRAMD1B, RPL21P66, E2F6, ENSG00000257763, AL590714.1, AC022784.3, MAPK6, ENSG00000232874, RAC1, ITGAE, C2orf76, NRN1, CTBS, TIGD5,
NCF4, TYW3, ATP2B1, ENSG00000271714, NUPR1, LOC101927993, BBIP1, AL157904.1, RNA5SP442, AFG2A, AKAP2, MOG, ENSG00000247199, TAB3, AC016586.1, ANO2, SMARCD2, KANSL1, DUSP3, TAF13, WDTC1, TSLIG3B, ENSG00000279628, BBS12, ENSG00000263312,
CRYAB, ENSG00000276470, ENSG00000261821, TM2D1, TIMM9, SEMA3A, SURF1, PTPN21, TLCD4, RBM12B-DT, C1orf162, FOXRED1, PSMA3, ABCB6, PCAT7, MIA2, APAF1, QTRT1, AL117335.1, WFDC2, ENSG00000234775, TMED6, AC004471.1, LGR4-AS1, CEACAM1,
GCAT, CACTIN-AS1, TPBG, MEIS2, COX5A, JMJD4, PNPLA2, PPP2CB, PCK1, CEP135, INTS13, ARF4, PDS5A, C16orf96, SEC23IP, CHGB, EWSR1, SERBP1, MIR3202-2, SRP72P1, ZNF808, PPP4R3B-DT, STIM1-AS1, SOCS3-DT, ZUP1,
RBBP8-AS1, LINC01914, FST, TNIP3, PLAGL2, ASNSD1, ENSG00000237786, HTR1B, RTL10, DNAJC10, AKR1C3, SNAP25-AS1, ENSG00000280057, STARD3, SLC22A31, IGSF9, KRABD4, COA5, LOC105375268, AC009118.2, ZNF487, REPIN1, CLGN, LOC124903852, MSI2,
LINC01399, SYNE1, RAB25, PRELID3B, UBE2C, GAPLINC, LOC124902280, MFSD1, FAM111B, ZCCHC14, LINC01864, CETN3, TENT5C, RBM17, ENSG00000255776, YPEL3, DELEC1, KIAA0753, MSMO1, CDKN1B, RBM5, SHROOM3, LOC100506937, AL391421.1, SRPK1,
THUMPD1, DAAM2, ENSG00000251298, FMN2, ENSG00000256171, PANO1, AC125603.1, SULT1B1, RBBP8, PLBD1-AS1, KLHDC8B, NDUFC2, AL590787.1, SELENOP, AC005486.1, ENSG00000237552, FAM220A, LINC01806, GALNS, QTGAL, CALM3, ANP32E, COX6B1P6, MRPL42, DHRS4,
RBM3, CDK12, CDC42, NUP62, CD109-AS1, NFKBID, AC099541.1, MIR5694, INO80B, ENSG00000230385, HDIP1, C2CD4D, QSER1, SOD1, AL590483.1, LCE1F, STX2, G3BP2, ENSG00000279259, WDR77, ENSG00000261884, NCAN, CREB3L3, RTBDN, CAMLG,
CCL2, NEMP1, ENSG00000200084, C11orf52, PLEKHO1, AGPS, RNA5SP410, LOC338694, AC119427.1, AF064860.1, RPL17P17, AC026471.4, CYP2J2, AC091271.1, AP001781.1, RNU6-1309P, HSPA8, TMEM41A, LINC01562, SEPTIN7P6, KLHDC10, SPATA6L, AC114489.1, LTN1, AL138966.2,
ERLIN2, ENSG00000259788, PLBD1, CNIH3-AS2, MTCL2, RASAL1, AC022400.4, BSND, PIGO, NAV2, LINC01823, KPNB1, AF129408.1, MIR3934, ENSG00000214646, PTGER4, ENSG00000244167, ENSG00000247844, ZNF57, RN7SL3, PRP4K, TRAK2, KDM6B, CTDSPL2, TMEM150A,
CRIM1-DT, AASDH, PGM3, SHKBP1, TRIM67, ENSG00000237982, GCHFR, TSACC, MTTP, LAMA5, RNF157, PABPC1L, TRIOBP, CFLAR, ENSG00000233492, AC068389.2, ARHGAP10, ACOT2, RAP2C-AS1, LINC01393, BIRC2, RPL28P2, DLG1, RNF128, ENSG00000280003,
CDKN2A, ID2, SEPTIN8, CEBPA-DT, KCND1, ABHD2, GDF6, UNC119, SUN1, OBI1, RNU7-123P, JHY, DIDO1, NTNG1, MDN1, RNU6-467P, ENSG00000278275, ENSG00000259700, STK39, GHRLOS, GPX2, AL353581.1, PCDHB3, PIH1D2, PRANCR,
CALML5, DCAKD, SOD2, FBXL16, TRIM58, RNF103-CHMP3, MKRN2, S100A16, NMUR1, MIR4317, AL450327.1, RN7SL299P, HTR4, HSPB6, LOC100129573, BNIPL, FBLL1, TMEM139, CISH, ENSG00000280156, RHOT2, IL17RC, ENSG00000225398, HYAL3, ZNF510,
AC024084.1, ZNF430, ENSG00000213486, NPPB, PRDM16, COQ2, TMEM143, RN7SL470P, ENSG00000233347, MIR4482, OR9G2P, ZNF414, MIR345, ARPP19, NFIX, AC005180.1, EXT2, CDC7, NCMAP, GADD45GIP1, RUFY3, RIPOR1, C20orf141, TEX48, MYO1B,
SIAE, BCL2L11, DRAM1, RPS27AP11, TMEM74, SNRPA, ENSG00000280400, FPGS, TMEM185B, LINC02662, MC5R, RNU1-6P, AC110285.6, GTSE1-DT, ENSG00000229754, HSD11B1L, ANKK1, SAP30BP, LEAP2, ENSG00000272282, RNU6-880P, PXK, NGRN, FIGN, SPDEF,
AC008734.2, ENSG00000179277, MISFA, LOC124903931, ADAMTS5, AC017100.1, LINC00343, MAP1B, TMEM254, DERL3, ANKRD54, CCNI, KIAA0513, ENSG00000272438, SSUH2, PFDN6, NQO1, REX1BD, ENSG00000228293, AC091820.2, THAP11, SLC16A5, RNY4P10, POC1A, COTL1,
CNBP, RNA5SP428, BPHL, RBM48, BOD1L1, HSPB2, NUP210L, ENSG00000259953, ZNF615, NSRP1, CYP51A1, ENSG00000235734, AC107373.2, AC018558.1, KLHL5, LCE2A, AC027088.2, ENSG00000176998, CDC25B, NUCKS1, KCNAB2, NDUFA6, UGDH, INO80C, LOC101928796,
LINC02499, DDX23, MTA1, ERMAP, BCAS3, SNORA7A, NR4A1, PHLDA2, ENSG00000259003, RHOB, ACTMAP, RBM22, AC243773.2, ENSG00000259416, ENSG00000242136, MPP7, ZNF736, RORC, CERCAM, AC023051.1, FUCA1, AC087286.1, CD27-AS1, TUBD1, UBE2Z,
ENSG00000267980, GRAMD1A, JMJD1C-AS1, MT-TN, ALG6, NHP2, PPP1R35, DDX11L2, TICAM1, ENSG00000256950, TTC7B, SH2D7, PSMB8, LOC100507250, CISTR, SNORD98, VPS9D1, AC079384.1, BX119904.2, MARCKSL1, TERF1, CGB7, USP20, DRAM2, STK32B,
PURB, GFI1B, PARP12, ATG101, NCOA7-AS1, C1GALT1C1L, ENSG00000234816, TMEM44, AL121901.1, ENSG00000213204, HYAL4, ERCC6L2-AS1, EGFR-AS1, TUBB4BP4, RPL35A, TTI2, ARAP3, CILP2, AC134682.1, MIER1, AFAP1L1, ENSG00000271380, AC005972.3, ZNF891, CKS1B,
LINC00362, AC012366.1, AC104564.2, AL139288.1, DGKI, ENSG00000258230, PCBP3, IGLV3-19, ENSG00000204894, OR2A14, MIEN1, DGAT2, AC007663.4, CD68, EID1, ENSG00000214999, KIF12, SAMD5, FNDC11, UBE3C, LINC01550, RBM18, PDE4DIPP6, BLOC1S5-TXNDC5, FAM86B2,
LRRC46, LOC124906340, ENSG00000258445, ENSG00000188477, WSCD1, MAPK9-DT, MIR4757, KIF26B-AS1, CCER2, ZNRD2, SLC9A2, ENSG00000230739, TSPAN15, ZDHHC4, AP005482.2, NUFIP1, CCL15, ACADSB, POLR2B, ST14, USP7, TTC12, ZNF502, L1CAM, ZIM2-AS1,
PNN, YTHDC2, ENSG00000238085, LTV1, CPVL, MIR8089, RIC1, MAP4K5, SYT14, SLC51B, ACTR8, SARM1, SMTNL2, TAOK1, RALGPS1, DDX55, LPIN3, IL6, ENSG00000283515, LUC7L3, LMNA, LAMC3, MPDZ, SMC3, IKBKB,
ADGRB3, ITPKB, LARS1, PHKG2, AC004771.4, KHSRP, FTCD, RPL36P6, VPS72, CDK2AP2, AC103843.1, ENSG00000176933, BCAN-AS2, ENSG00000271538, RRBP1, ENSG00000261242, LIPC, PACC1, GLRA2, ZSCAN29, NNAT, AL353152.1, SLC12A1, DRC4, SEMA7A,
WHR1, ARHGEF39, PGLYRP1, AC019131.1, VRTN, ELOVL7, HCAR3, TUBB8P1, SMARCAD1, CRNKL1, RBM5-AS1, FLII, ENSG00000265798, PDCD6, ENSG00000111671, RPL32P3, PSTPIP1, ENSG00000251526, CRIPT, CAB39, BZW1-AS1, CNOT1, ENSG00000257512, LINC00620, PAFAH1B3,
ENSG00000279063, SMG9, AL133240.1, KREMEN1, ENSG00000250770, TRIM4, SYNE3, NDUFB7, RFESD, TBC1D32, SNX30, AK1, FAM3B, SYT2, VXN, PCK2, EWSAT1, ERCC5, RNU6-1102P, PMS2, RUSF1, ENSG00000258924, FOXJ2, ENSG00000260404, OPA3,
C19orf25, VDAC1, ENSG00000183308, PXDC1, LINC01895, FTL, CMBL, HEMK1, NICN1, ENSG00000229273, TAF1A-AS1, ZBTB47, ENSG00000258130, CCDC186, C5orf24, IL32, ENSG00000235424, HYAL2, RPL39L, KCTD8, NCDN, ENSG00000280326, UBQLN4, CFAP58, COL5A1,
PHRF1, SPOCK2, TXLNG, VEGFD, AL589935.1, HTR6, AC092468.1, PLAAT1, ABCA5, FIGNL1, ASB7, FAS, ENSG00000276678, H2BC16P, BCCIP, HSPA5-DT, RNU6-450P, CD274, CAMK2B, CPLANE1, ENSG00000197943, ARL6IP5, INTS8, CNPPD1, ENSG00000256044,
AC024681.2, ENSG00000270562, CBX1, SLC31A1, EML2-AS1, EDARADD, CATSPERQ, TCIRG1, ENSG00000227702, BCL7B, CNOT6, RBM23, NKX1-2, SOX6, DNM1, FAM114A2, HSDL1, AKR1B10, ZNF274, CRY2, APOB, AC078846.1, OPLAH, MC1R, TTLL4,
NAV2-AS3, CSF1, ITSN1, EIF4A3, MIR219A2HG, MEIS1, RN7SKP73, TSPAN18, ZNF646, EPPK1, KBTBD7, MEA1, ADAM7, MIR549A, LINC01179, ENSG00000267360, LAMC1, MOB3C, ZBTB26, FBXW9, ZBTB46, ENSG00000225506, GMPSP1, C5orf63, ZFP36L1,
SLC25A37, EMX1, ENSG00000229647, TMEM156, ENSG00000232917, PAEP, INKA2, ENTPD1-AS1, AC011465.1, ENSG00000259370, CCDC102B, CHRM1, RND3, CABP7-DT, RPS10, NDUFV2-AS1, LINC02984, ADIPOR1, VCF1, MT1P3, ENSG00000231905, RPL23AP5, ANKRD28, KBTBD8, ICA1L,
ZNF865, APOOL, MIR4421, PSMG1, CFL2, MIR602, AL162386.2, AC005944.1, SYCP1, LINC00604, ATP5IF1, U2AF2, NDUFB8, EPHA7, ARSB, ENSG00000268186, TNNC1, AC087239.1, KTN1, AC025946.1, CFAP97P1, NFATC1, CLDN14-AS1, GNG4, ENSG00000255045,
ENSG00000279631, RBM27-POU4F3, RTL8C, SP5, METTL14, SLC25A20, GPATCH2L, AC008750.5, ESPN, LOC124904890, ENSG00000235166, ZNF587, PDCD6IPP2, TPD52L1, U2AF1L4, STEEP1, LSM2, ENSG00000261227, BBLN, RNY4P18, KBTBD11-AS1, TACR1-AS1, MIR4435-1, ENSG00000269637, ZNF543,
ATPSCKMT, TIPE1, PRAG1, AC078850.2, AC004875.1, LINC01260, WFIKKN1, FBXO25, KCNN1, AC103739.2, NAXD, GRM4, LRRC58, AHI1, FAAH2, SGF29, TLCD3B, AC121338.2, CA8, ENSG00000260057, Z93241.1, ZNF621, LINC02275, OVOL2, SNORD104,
ENSG00000063587, ATAD2, AKAP19, HNRNPF, NDFIP2, AC022730.3, LOC124900316, RRAGC-DT, PGBD1, ENSG00000181355, AC008608.2, AC072062.1, ENSG00000278948, CLDND1-AS1, MEG3, FBXO11, STK16, THOP1, ZNF843, NBPF26, PHYH, SURF2, CARMIL3, KRTAP9-10P, AC015917.2,
LINC01300, CDK9, RNF39, ENO3, ENSG00000256861, BDKRB2, ZBED3, AC004069.1, LARP4B-DT, CELF1, NAA50P2, REV3L, ZFX-AS1, RABL2A, PIMREG, ELP1, CCDC80, KCTD2, ENSG00000270289, MITD1, GXYLT1, ENSG00000259712, PAICS, ENSG00000273004, NUCLEOLIN

Factor: GATAD2A (GATA zinc finger domain containing 2A)
